Organism: Homo sapiens
Source: Harmonizome dataset Pathway Commons Protein-Protein Interactions
Set type: interacting protein
Association: protein-protein associations from low-throughput or high-throughput protein-protein interaction data
Measurement: association by data aggregation

Genes (61):
- LAGE3 (L antigen family member 3)
- EPPK1 (epiplakin 1)
- GTF3C1 (general transcription factor IIIC subunit 1)
- GLG1 (golgi glycoprotein 1)
- KRT73 (keratin 73)
- HADHB (hydroxyacyl-CoA dehydrogenase trifunctional multienzyme complex subunit beta)
- GTF3C3 (general transcription factor IIIC subunit 3)
- TWNK (twinkle mtDNA helicase)
- CRNN (cornulin)
- HADHA (hydroxyacyl-CoA dehydrogenase trifunctional multienzyme complex subunit alpha)
- NDUFA5 (NADH:ubiquinone oxidoreductase subunit A5)
- LLGL1 (LLGL scribble cell polarity complex component 1)
- TCEAL2 (transcription elongation factor A like 2)
- SAV1 (salvador family WW domain containing protein 1)
- ABHD10 (abhydrolase domain containing 10, depalmitoylase)
- OSBPL8 (oxysterol binding protein like 8)
- DIP2B (DIP2 acetate--CoA ligase B (putative))
- STK4 (serine/threonine kinase 4)
- HLA-H (major histocompatibility complex, class I, H (pseudogene))
- CTNND1 (catenin delta 1)
- PASK (PAS domain containing serine/threonine kinase)
- NIPSNAP2 (nipsnap homolog 2)
- NEFM (neurofilament medium chain)
- NIPSNAP1 (nipsnap homolog 1)
- SARS2 (seryl-tRNA synthetase 2, mitochondrial)
- BLOC1S5 (biogenesis of lysosomal organelles complex 1 subunit 5)
- MRPS9 (mitochondrial ribosomal protein S9)
- EPDR1 (ependymin related 1)
- ASPH (aspartate beta-hydroxylase)
- KEAP1 (kelch like ECH associated protein 1)
- CHEK1 (checkpoint kinase 1)
- RAD54L2 (RAD54 like 2)
- CEP78 (centrosomal protein 78)
- COX11 (cytochrome c oxidase copper chaperone COX11)
- NBR1 (NBR1 autophagy cargo receptor)
- PRKCI (protein kinase C iota)
- ENPP1 (ectonucleotide pyrophosphatase/phosphodiesterase 1)
- KRT4 (keratin 4)
- MICU1 (mitochondrial calcium uptake 1)
- MICU2 (mitochondrial calcium uptake 2)
- HACD3 (3-hydroxyacyl-CoA dehydratase 3)
- MARK2 (microtubule affinity regulating kinase 2)
- VIM (vimentin)
- TMLHE (trimethyllysine hydroxylase, epsilon)
- MRPL38 (mitochondrial ribosomal protein L38)
- TRMT61B (tRNA methyltransferase 61B)
- NDUFS2 (NADH:ubiquinone oxidoreductase core subunit S2)
- INA (internexin neuronal intermediate filament protein alpha)
- PLEC (plectin)
- YME1L1 (YME1 like 1 ATPase)
- TMEM160 (transmembrane protein 160)
- TMX1 (thioredoxin related transmembrane protein 1)
- GPC4 (glypican 4)
- NSUN4 (NOP2/Sun RNA methyltransferase 4)
- PARS2 (prolyl-tRNA synthetase 2, mitochondrial)
- ANXA1 (annexin A1)
- SQSTM1 (sequestosome 1)
- CLPB (ClpB family mitochondrial disaggregase)
- STK3 (serine/threonine kinase 3)
- CDC37 (cell division cycle 37, HSP90 cochaperone)
- CDC45 (cell division cycle 45)

Gene list: EMILIN3
elastin microfibril interfacer 3.  (NCBI Entrez Gene Database, 90187)
Link: http://www.ncbi.nlm.nih.gov/gene/90187
